Organism: Homo sapiens
Source: ImSig immune signatures

Genes (51):
C1orf21, KLRC4-KLRK1, PTPN4, CD160, CD247, SH2D1B, CTSW, PRF1, FGFBP2, GZMB, GNLY, KIR3DL3, KIR3DL1, KLRC2, LOC100505501, CEP78, KIR2DS5, S1PR5, ADGRG1, KIR2DS3, TOX, SPON2, KLRF1, KIR2DL2, KLRK1,
GZMA, KIR2DS1, TGFBR3, PTGDR, KIR3DL2, MYBL1, MATK, KIR2DL4, HOPX, PHLDB2, TBX21, KLRC4, KLRC3, KLRD1, ENPP5, SAMD3, KIR2DS2, IL2RB, YPEL1, KIR2DL1, KIR2DL5A, KIR2DL3, PYHIN1, PDGFD, GZMH,
PRSS23

Set: NK cells
